Elevated mitochondrial citrate synthase activity
Homo sapiens, Human Phenotype Ontology gene annotations

Activity of the enzyme mitochondrial citrate synthase (EC:2.3.3.1) in muscle tissue is above the upper limit of normal.

Identifier: HP:6000195
Parent terms: is a Abnormal enzyme activity in muscle tissue

Genes with this phenotype in their diseases (1):
- FDXR (ferredoxin reductase): multiple mitochondrial dysfunctions syndrome 9B (OMIM:620887, 1/1)
